Abnormal large intestinal mucosa morphology
Homo sapiens, Human Phenotype Ontology gene annotations

A structural anomaly of the mucous lining of the large intestine.

Identifier: HP:0025090
Parent terms: is a Abnormal large intestine morphology
Child terms with annotated genes: Lymphocytic infiltration of the colorectal mucosa (1)

Genes with this phenotype in their diseases (1):
- EPCAM (epithelial cell adhesion molecule): Congenital tufting enteropathy (ORPHA:92050, occasional)

Further genes annotated to more specific terms (1):
CTLA4
